Disease: persistent hyperplastic primary vitreous
Species: Drosophila melanogaster
Database: Alliance of Genome Resources disease annotations
Description: A developmental vitreous disease that is characterized by leukocoria, strabismus and vision loss, caused by failure of primary vitreous and hyaloid vasculature to regress during embryological development.
Identifier: DOID:0060282
Synonyms: persistent fetal vasculature syndrome; persistent hyaloid arteries; Persistent Hyaloid Artery; persistent hyaloid vasculature; persistent hyaloid vasculatures
Parent terms: is a Eye Abnormalities; is a vitreous disease
Evidence codes: IEA electronic annotation

Associated genes (3):
- amos (absent MD neurons and olfactory sensilla): implicated via orthology, IEA based on ATOH7 (Hsa)
- ato (atonal): implicated via orthology, IEA based on ATOH7 (Hsa)
- Pvf1 (PDGF- and VEGF-related factor 1): implicated via orthology, IEA based on PDGFB (Hsa)
